Compound: PYROXAMIDE
Species: Homo sapiens
Database: Probes & Drugs

Targets (11):
- HDAC1 (histone deacetylase 1): inhibitor; biochemical pActivity 5.9
- HDAC10 (histone deacetylase 10): inhibitor; biochemical pActivity 5.9
- HDAC11 (histone deacetylase 11): inhibitor; biochemical pActivity 5.9
- HDAC2 (histone deacetylase 2): inhibitor; biochemical pActivity 5.9
- HDAC3 (histone deacetylase 3): inhibitor; biochemical pActivity 5.9
- HDAC4 (histone deacetylase 4): inhibitor; biochemical pActivity 5.9
- HDAC5 (histone deacetylase 5): inhibitor; biochemical pActivity 5.9
- HDAC6 (histone deacetylase 6): inhibitor; biochemical pActivity 5.9
- HDAC7 (histone deacetylase 7): inhibitor; biochemical pActivity 5.9
- HDAC8 (histone deacetylase 8): inhibitor; biochemical pActivity 5.9
- HDAC9 (histone deacetylase 9): inhibitor; biochemical pActivity 5.9
